organelle membrane
Homo sapiens, Harmonizome dataset LOCATE Curated Protein Localization Annotations

A membrane that is one of the two lipid bilayers of an organelle envelope or the outermost membrane of single membrane bound organelle. (Gene Ontology, GO_0031090)

Link: http://locate.imb.uq.edu.au/searchpages/HumanGO:0031090.shtml
Set type: cellular component
Association: protein-cellular component associations from low-throughput or high-throughput protein localization assays
Measurement: association by data aggregation

Genes (70):
- ABCB10 (ATP binding cassette subfamily B member 10)
- ABCB6 (ATP binding cassette subfamily B member 6 (LAN blood group))
- ABCB7 (ATP binding cassette subfamily B member 7)
- ABCB8 (ATP binding cassette subfamily B member 8)
- ACAA2 (acetyl-CoA acyltransferase 2)
- ACADVL (acyl-CoA dehydrogenase very long chain)
- ACSL1 (acyl-CoA synthetase long chain family member 1)
- ACSL3 (acyl-CoA synthetase long chain family member 3)
- ACSL4 (acyl-CoA synthetase long chain family member 4)
- ACSL5 (acyl-CoA synthetase long chain family member 5)
- ACSL6 (acyl-CoA synthetase long chain family member 6)
- AFG2A (AAA ATPase AFG2A)
- AKAP1 (A-kinase anchoring protein 1)
- ALDH18A1 (aldehyde dehydrogenase 18 family member A1)
- ATP1A1 (ATPase Na+/K+ transporting subunit alpha 1)
- BAD (BCL2 associated agonist of cell death)
- BCL2 (BCL2 apoptosis regulator)
- BCL2L1 (BCL2 like 1)
- COX4I1 (cytochrome c oxidase subunit 4I1)
- COX6A2 (cytochrome c oxidase subunit 6A2)
- COX6C (cytochrome c oxidase subunit 6C)
- COX7A2 (cytochrome c oxidase subunit 7A2)
- CPT1B (carnitine palmitoyltransferase 1B)
- CPT1C (carnitine palmitoyltransferase 1C)
- CRAT (carnitine O-acetyltransferase)
- CYB5R3 (cytochrome b5 reductase 3)
- DHODH (dihydroorotate dehydrogenase (quinone))
- ECI1 (enoyl-CoA delta isomerase 1)
- FECH (ferrochelatase)
- GCAT (glycine C-acetyltransferase)
- HK2 (hexokinase 2)
- LETM1 (leucine zipper and EF-hand containing transmembrane protein 1)
- MAOB (monoamine oxidase B)
- MFN1 (mitofusin 1)
- MGST1 (microsomal glutathione S-transferase 1)
- MTX1 (metaxin 1)
- MTX2 (metaxin 2)
- NDUFA11 (NADH:ubiquinone oxidoreductase subunit A11)
- NDUFA5 (NADH:ubiquinone oxidoreductase subunit A5)
- NDUFA6 (NADH:ubiquinone oxidoreductase subunit A6)
- NDUFB1 (NADH:ubiquinone oxidoreductase subunit B1)
- NDUFB5 (NADH:ubiquinone oxidoreductase subunit B5)
- NDUFB7 (NADH:ubiquinone oxidoreductase subunit B7)
- NDUFV3 (NADH:ubiquinone oxidoreductase subunit V3)
- OPA1 (OPA1 mitochondrial dynamin like GTPase)
- PDE3A (phosphodiesterase 3A)
- PHB1 (prohibitin 1)
- SDHC (succinate dehydrogenase complex subunit C)
- SLC25A16 (solute carrier family 25 member 16)
- SLC25A2 (solute carrier family 25 member 2)
- SLC25A20 (solute carrier family 25 member 20)
- SLC25A21 (solute carrier family 25 member 21)
- SLC25A29 (solute carrier family 25 member 29)
- SLC25A3 (solute carrier family 25 member 3)
- SLC25A30 (solute carrier family 25 member 30)
- SLC25A35 (solute carrier family 25 member 35)
- SLC25A38P1 (SLC25A38 pseudogene 1)
- SLC25A4 (solute carrier family 25 member 4)
- SLC25A46 (solute carrier family 25 member 46)
- SLC25A47 (solute carrier family 25 member 47)
- SLC25A53 (solute carrier family 25 member 53)
- SQOR (sulfide quinone oxidoreductase)
- TIMM13 (translocase of inner mitochondrial membrane 13)
- TIMM17A (translocase of inner mitochondrial membrane 17A)
- TOMM22 (translocase of outer mitochondrial membrane 22)
- TOMM34 (translocase of outer mitochondrial membrane 34)
- TOMM70 (translocase of outer mitochondrial membrane 70)
- TSPO (translocator protein)
- UCP3 (uncoupling protein 3)
- UQCRFS1 (ubiquinol-cytochrome c reductase, Rieske iron-sulfur polypeptide 1)
